# PMC8210851-Data Sheet 3.xlsx-S10-Table S10 A Selected Set Of The Significantly Up- Or Down-Regulated Genes In Silicosis Compared To Non-Diseased Donors

Organism: Homo sapiens
Source: Enrichr library Rummagene signatures
Set type: gene sets mined from supplementary tables of open-access papers
Resource: https://rummagene.com/

Labelled up (61):
CCL19, LEF1, CXCL13, CXCR4, C3, C4B_2, KIF27, FGFR2, MUC4, SFRP4, C4A, MMP10, ATF3, COL1A1, TAP1, VNN1, FN1, CXCL12, TIMP1, SLAMF6, MUC5B, ROR2, FOXP3, CD79A, TIMP2,
BTLA, TWIST1, C1S, FOXP2, FCGR2C, CFAP74, CD209, MMP7, MUC5AC, TEKT4, COL3A1, ODAD1, MMP16, IFNG, FOXJ1, FCGR2A, SHH, C4B, MMP2, CD79B, FGF10, C1R, IL10, RUNX2, FCGR2B,
PDGFD, NOX4, C7, DNAH12, TAP2, TRAF5, CCN2, SFTPC, CTLA4, VCAM1, STK36

Study: PMC8210851
